# GO0030122 ap 2 adaptor complex

Organism: Homo sapiens
Source: miEAA, miRWalk GO mature

microRNAs (30):
- hsa-miR-93-5p
- hsa-miR-324-3p
- hsa-miR-30a-5p
- hsa-miR-1-3p
- hsa-miR-542-5p
- hsa-miR-221-3p
- hsa-miR-301b-3p
- hsa-miR-155-5p
- hsa-miR-124-3p
- hsa-miR-98-5p
- hsa-miR-21-5p
- hsa-miR-146a-5p
- hsa-miR-744-5p
- hsa-miR-335-5p
- hsa-let-7a-5p
- hsa-miR-133b
- hsa-miR-331-3p
- hsa-miR-92a-3p
- hsa-miR-27a-3p
- hsa-miR-9-5p
- hsa-miR-133a-3p
- hsa-miR-16-5p
- hsa-miR-128-3p
- hsa-miR-877-3p
- hsa-miR-615-3p
- hsa-miR-7-5p
- hsa-miR-92b-3p
- hsa-miR-103a-3p
- hsa-miR-34a-5p
- hsa-miR-30b-5p
